Ehlers-Danlos syndrome classic type 1
Rattus norvegicus, Alliance of Genome Resources disease annotations

An Ehlers-Danlos syndrome that is characterized by loose-jointedness and fragile, bruisable skin that heals with peculiar 'cigarette-paper' scars and that has material basis in heterozygous mutation in the collagen alpha-1(V) gene (COL5A1) on chromosome 9q34.

Identifier: DOID:14720
Synonyms: EDS1; EDSCL1; EDS I; Ehlers-Danlos syndrome, classic severe form; Ehlers-Danlos syndrome, classic type; Ehlers-Danlos syndrome, Gravis type
Parent terms: is a autosomal dominant disease; is a Ehlers-Danlos syndrome
Evidence codes: IEA electronic annotation

Associated genes (3):
- Col5a1 (collagen type V alpha 1 chain): implicated via orthology, IEA based on COL5A1 (Hsa), Col5a1 (Mmu)
- Col5a2 (collagen type V alpha 2 chain): implicated via orthology, IEA based on Col5a2 (Mmu)
- Lum (lumican): implicated via orthology, IEA based on Lum (Mmu)
